determination of dorsal identity (GO:0048263)
Drosophila melanogaster, FlyEnrichr library GO Biological Process GeneRIF Predicted zscore

Set type: genes predicted for the term from their co-expression with genes already linked to it

Genes (89):
18w, ab, AGO1, Antp, ara, B-H1, bou, bowl, br, ci, Cip4, Cirl, comm, CtBP, dac, dally, Dlish, Dll, drl, E(spl)m7-HLH, E(spl)m8-HLH, E(spl)mgamma-HLH, ec, EcR, ed,
elav, emc, en, esn, exd, eyg, Fas3, fj, fra, ft, fz, fz2, gbb, gcm, Gli, grh, grim, grn, gsb, gsb-n, hbs, hh, hid, ihog, Inx2,
Inx3, jing, kkv, knk, mid, mirr, N, nkd, nmo, noc, Nrg, Nrx-IV, ogre, pk, PlexB, pon, Psi, robo2, rst, S, salm, sd, Sema2b, Ser, shg,
sinu, sli, stan, tara, TBPH, Toll-6, Toll-7, Tollo, trn, uif, unc-5, wg, Wnt5, zip
